G-quadruplex RNA binding
Xenopus laevis, Gene Ontology annotations

Binding to a G-quadruplex RNA structure, in which groups of four guanines adopt a flat, cyclic hydrogen-bonding arrangement known as a guanine tetrad.

Identifier: GO:0002151
Synonyms: G quadruplex binding; G quartet RNA binding
Parent terms: is a RNA binding
Aspect: molecular function
Evidence codes: IDA direct assay; IEA electronic annotation; ISS sequence or structural similarity

Genes annotated directly (6):
- mcrs1.S (microspherule protein 1 S homeolog): enables, IEA
- mcrs1.L (microspherule protein 1 L homeolog): enables, IEA
- patl2.L (protein associated with topoisomerase II homolog 2 L homeolog): enables, IDA PMID:20826699
- fmr1.S (fragile X messenger ribonucleoprotein 1 S homeolog): enables, ISS
- fmr1.L (fragile X messenger ribonucleoprotein 1 L homeolog): enables, ISS
- patl1.L (protein associated with topoisomerase II homolog 1 L homeolog): enables, IDA PMID:20826699
